# GOBP_POSITIVE_REGULATION_OF_ANTIGEN_RECEPTOR_MEDIATED_SIGNALING_PATHWAY

Organism: Homo sapiens
Source: MSigDB 2026.2.Hs, GO biological process

positive regulation of antigen receptor-mediated signaling pathway

Members (25):
- TRAT1 (T cell receptor associated transmembrane adaptor 1)
- BCL10 (BCL10 immune signaling adaptor)
- NFAM1 (NFAT activating protein with ITAM motif 1)
- NECTIN2 (nectin cell adhesion molecule 2)
- CD86 (CD86 molecule)
- CD28 (CD28 molecule)
- MIR18A (microRNA 18a)
- PTPRC (protein tyrosine phosphatase receptor type C)
- CCR7 (C-C motif chemokine receptor 7)
- MIR19A (microRNA 19a)
- LCK (LCK proto-oncogene, Src family tyrosine kinase)
- CD80 (CD80 molecule)
- FOXP1 (forkhead box P1)
- CD226 (CD226 molecule)
- PRKD2 (protein kinase D2)
- UBR2 (ubiquitin protein ligase E3 component n-recognin 2)
- RAB29 (RAB29, member RAS oncogene family)
- IKBKG (inhibitor of nuclear factor kappa B kinase regulatory subunit gamma)
- TAOK3 (TAO kinase 3)
- CARD11 (caspase recruitment domain family member 11)
- CD81 (CD81 molecule)
- TESPA1 (thymocyte expressed, positive selection associated 1)
- KCNN4 (potassium calcium-activated channel subfamily N member 4)
- PRKCH (protein kinase C eta)
- STAP1 (signal transducing adaptor family member 1)

Exact source: GO:0050857
